# Memory T cell, Blood

Organism: Homo sapiens
Source: CellMarker 2.0
Tissue: Blood
Condition: normal

Marker genes (13):
- ABCB1 (ATP binding cassette subfamily B member 1): experiment (PMID 34758299)
- CCR7 (C-C motif chemokine receptor 7): experiment (PMID 34326171)
- CD3: experiment (PMID 33840099)
- CD3D (CD3 delta subunit of T-cell receptor complex): experiment (PMID 32854757)
- CD4 (CD4 molecule): experiment (PMID 33840099, 34326171)
- CD45RO: experiment (PMID 32506362, 32719514, 33840099)
- CD46RO: experiment (PMID 30420753)
- CD8A (CD8 subunit alpha): reported as CD8; experiment (PMID 34326171)
- CD8EM1: experiment (PMID 34326171)
- EOMES (eomesodermin): experiment (PMID 34758299)
- IL7R (interleukin 7 receptor): experiment (PMID 34758299)
- KLRB1 (killer cell lectin like receptor B1): reported as CD161; experiment (PMID 34758299)
- RUNX2 (RUNX family transcription factor 2): experiment (PMID 34758299)

Cell Ontology: CL:0000813
Papers: Paradoxical effects of obesity on T cell function during tumor progression and PD-1 checkpoint blockade. Nature medicine 2019 (PMID 30420753) | Clinical Phenotypes and Immunological Characteristics of 18 Egyptian LRBA Deficiency Patients. Journal of clinical immunology 2020 (PMID 32506362) | Classification of T-cell activation via autofluorescence lifetime imaging. Nature biomedical engineering 2020 (PMID 32719514) | A systematic evaluation of single-cell RNA-sequencing imputation methods. Genome biology 2020 (PMID 32854757) | Peripheral markers of allergen-specific immune activation predict clinical allergy in eosinophilic esophagitis. Allergy 2021 (PMID 33840099) | Overexpression of CD200 is a Stem Cell-Specific Mechanism of Immune Evasion in AML. Journal for immunotherapy of cancer 2021 (PMID 34326171) | The cell-surface 5'-nucleotidase CD73 defines a functional T memory cell subset that declines with age. Cell reports 2021 (PMID 34758299)
